Organism: Homo sapiens
Source: ChEA3 tissue library, muscle
Content: genes co-expressed with the factor in samples of this tissue

Co-expressed genes (300):
NSUN3, CEP152, SLFN12, TIGD6, EIF2AK2, TRMT10A, ARL13B, GPATCH2, PAQR5, PALB2, ZNF600, SMIM15, C3orf38, WDR74, BBS12, RAB8A, AP3B1, METTL14, CSNK1G1, RP11-717K11.2, WDR35, ALG10, BCL10, BAZ1A, UBA6,
SOCS4, TAF1A, CCDC89, IFT70B, CEP162, PRPF40A, CREB1, NEMP2, PUM3, IFT80, HIF1A, SOAT1, GSTCD, TMEM260, TMF1, ZSCAN23, BRCA2, POP1, PABPC5, SLC25A32, SMARCA5, ACSL4, IFT57, PHF11, RCN1,
DOCK7, TMOD3, TLR6, FAM111A, ROCK1, SLC25A24, BTN2A2, ZNF311, RLIG1, IFIT5, ACTRT3, CTD-3092A11.1, ZNF816, GNAI3, SACM1L, ZNF525, RDH11, TCP11L1, FAM216A, TMTC3, ANXA1, TNPO1, ZNF267, TRIM5, TUT7,
AC093616.4, ATP6V1C1, G2E3, PI4K2B, UST, BBS7, HTR7P1, SPTLC1, UTP6, RECQL, ANKRD42, DNAJB14, C5orf34, DNAJB12, STX6, ZNF215, PTPN12, DCAF13, TMEM132D, RP2, CFAP97, ZNF561, KDM4D, FAS, NAV3,
ARHGAP11B, SMURF2, DDX10, ZNF845, TNFRSF10A, GNB4, SEC22B, WDFY2, PMS2CL, RIMOC1, WRN, UHRF2, BTN2A3P, MOB1A, PGBD1, OSTF1, C9, ULK4, RARS1, DNAAF11, THAP12P7, MAK16, DCAF17, TAF2, SAR1A,
AQR, FRS2, WASHC4, RP11-686D22.7, STXBP4, PRELID3B, CSNK1G3, PPP4R3B, CAAP1, RAB27B, STAT1, STAMBPL1, TOPORS, LRRCC1, STARD13, ZNF281, RAB22A, PLOD2, ZNF487, CDYL2, RP11-611O2.3, UTP25, AC009237.8, RP11-301M17.1, HERC4,
FAM187A, HNRNPR, PARP8, FAM169BP, ATP11C, TDP1, EPS8, FAM91A1, FKTN, SSB, PIBF1, TMX1, H2BC18, DYRK3, CEP120, NUDCD1, COPB2, DDX60L, FAM86C1P, SLC9B2, TBL2, NECTIN3, ASCC3, CTTNBP2NL, EXOC1,
CTD-2554C21.1, MYBL1, AC098614.2, ZNF280C, CCDC28A-AS1, TRA2B, ARMC9, VCF1, CDC42SE1, CGAS, H1-12P, CEP83, SMC6, ACSL3, RAD51B, STX2, SPART, RP11-488L18.4, CTD-2245F17.3, RP11-174O3.3, ZNF263, CDC27, UGDH, PHTF1, CASP8,
KLHL35, ATR, RP11-834C11.7, ADSS2, HSD17B7, STK4, IFT56, SLC50A1, MYO1E, MED6, CASP4, MANEA, MASTL, PARP4, DNAH14, ACTR3, ZNF28, CTD-2331H12.8, CHIC2, NOL10, TSGA13, RP11-474G23.1, SLC30A7, DCLRE1C, GPHRA,
HPS3, TP53RK, ZNF229, CD2AP, PMS2, APTX, TBK1, SLC39A9, FAF2, SPIDR, NLRP10, AC067945.3, GORAB, ZNF140, OVCH1, ZNF81, SNX16, GNL3, DCAF13P3, SPDL1, UGCG, RPSAP52, DYNC2H1, PMS1, TRIM34,
PSMD5, RP3-399J4.4, ATXN7L1, C10orf55, IWS1, RP11-12A20.7, NUDCD2, SP100, MIS18BP1, MAP4K5, DNAI3, SMG8, CDK17, NBN, ARID4B, ZSCAN32, STPG4, RAET1E, SNAPC1, POP4, RGS17, TARS1, L3HYPDH, TFPI, FAM86EP,
TGS1, PMS2P7, HEPHL1, ADAT1, WDR36, CHEK2, PTGR1, ZC3HAV1, CEP290, ANKRD49, TAF1B, RBBP9, NEK8, CFAP206, ZNF766, RPGRIP1L, ADTRP, AP000275.65, HNRNPC, POGLUT1, BROX, C4orf33, GPX8, RAP1GDS1, RELCH

Transcription factor: HDX (highly divergent homeobox)
